Organism: Homo sapiens
Source: Rat Genome Database disease ontology annotations
Evidence codes: EXP inferred from experiment; IAGP association of genotype and phenotype; ISO sequence orthology

Genes annotated directly (17):
- ADM (adrenomedullin): ISO PMID:17255858
- AGXT (alanine--glyoxylate aminotransferase): IAGP from ClinVar PMID:25741868
- AMT (aminomethyltransferase): ISO PMID:3877504
- CLDN14 (claudin 14): ISO PMID:17383680
- CPS1 (carbamoyl-phosphate synthase 1): ISO PMID:9472964
- CYP27B1 (cytochrome P450 family 27 subfamily B member 1): ISO PMID:6282936
- EGFR (epidermal growth factor receptor): IAGP from ClinVar PMID:25741868
- GALT (galactose-1-phosphate uridylyltransferase): IAGP from ClinVar PMID:10070616
- GYS2 (glycogen synthase 2): IAGP from ClinVar PMID:16199547
- HESX1 (HESX homeobox 1): IAGP from ClinVar PMID:19093031
- NFE2L2 (NFE2 like bZIP transcription factor 2): EXP from CTD PMID:29618784
- OTC (ornithine transcarbamylase): ISO PMID:9472964
- SLC26A4 (solute carrier family 26 member 4): ISO PMID:12388388
- SLC34A1 (solute carrier family 34 member 1): ISO PMID:18535837; ISO PMID:19439519
- SLC4A1 (solute carrier family 4 member 1 (Diego blood group)): IAGP from ClinVar PMID:25741868
- SLC6A14 (solute carrier family 6 member 14): ISO PMID:15300171
- SLC9A4 (solute carrier family 9 member A4): EXP from CTD PMID:20484819

Further genes annotated to more specific terms (142):
- ACAD9 (acyl-CoA dehydrogenase family member 9)
- ACAT1 (acetyl-CoA acetyltransferase 1)
- AGK (acylglycerol kinase)
- APOO (apolipoprotein O)
- AQP2 (aquaporin 2)
- ARID1B (AT-rich interaction domain 1B)
- ARID2 (AT-rich interaction domain 2)
- ARX (aristaless related homeobox)
- ASL (argininosuccinate lyase)
- ATP1A3 (ATPase Na+/K+ transporting subunit alpha 3)
- ATP5PO (ATP synthase peripheral stalk subunit OSCP)
- ATP6V0A4 (ATPase H+ transporting V0 subunit a4)
- ATP6V1B1 (ATPase H+ transporting V1 subunit B1)
- ATP6V1C2 (ATPase H+ transporting V1 subunit C2)
- BCS1L (BCS1 ubiquinol-cytochrome c reductase complex chaperone)
- CA1 (carbonic anhydrase 1)
- CA2 (carbonic anhydrase 2)
- CA5A (carbonic anhydrase 5A)
- CACNA1A (calcium voltage-gated channel subunit alpha1 A)
- CC2D2A (coiled-coil and C2 domain containing 2A)
- CDKL5 (cyclin dependent kinase like 5)
- CHCHD4 (coiled-coil-helix-coiled-coil-helix domain containing 4)
- CLCN5 (Cl-/H+ antiporter 5)
- CRELD1 (CRELD disulfide isomerase 1)
- CTNS (cystinosin, lysosomal cystine transporter)
- CTSB (cathepsin B)
- CYP11B1 (cytochrome P450 family 11 subfamily B member 1)
- CYP11B2 (cytochrome P450 family 11 subfamily B member 2)
- DAB2 (DAB adaptor protein 2)
- DGUOK (deoxyguanosine kinase)
- DLAT (dihydrolipoamide S-acetyltransferase)
- DLD (dihydrolipoamide dehydrogenase)
- DNM1L (dynamin 1L)
- DNMT3A (DNA methyltransferase 3 alpha)
- ECHS1 (enoyl-CoA hydratase, short chain 1)
- EDN1 (endothelin 1)
- FARS2 (phenylalanyl-tRNA synthetase 2, mitochondrial)
- FBN1 (fibrillin 1)
- FBP1 (fructose-bisphosphatase 1)
- FBXL4 (F-box and leucine rich repeat protein 4)
- FOXG1 (forkhead box G1)
- FOXI1 (forkhead box I1)
- FOXRED1 (FAD dependent oxidoreductase domain containing 1)
- GATA6 (GATA binding protein 6)
- GATM (glycine amidinotransferase)
- GNB1 (G protein subunit beta 1)
- HADHB (hydroxyacyl-CoA dehydrogenase trifunctional multienzyme complex subunit beta)
- HMBS (hydroxymethylbilane synthase)
- HMGCS2 (3-hydroxy-3-methylglutaryl-CoA synthase 2)
- HNF4A (hepatocyte nuclear factor 4 alpha)
- HSD17B10 (hydroxysteroid 17-beta dehydrogenase 10)
- HUWE1 (HECT, UBA and WWE domain containing E3 ubiquitin protein ligase 1)
- INS (insulin)
- INS-IGF2 (INS-IGF2 readthrough)
- INSR (insulin receptor)
- ISCU (iron-sulfur cluster assembly enzyme)
- IVD (isovaleryl-CoA dehydrogenase)
- KCNH5 (potassium voltage-gated channel subfamily H member 5)
- KCNJ10 (potassium inwardly rectifying channel subfamily J member 10)
- KCNJ11 (potassium inwardly rectifying channel subfamily J member 11)
- KCNJ16 (potassium inwardly rectifying channel subfamily J member 16)
- LARS2 (leucyl-tRNA synthetase 2, mitochondrial)
- LAS1L (LAS1 like ribosome biogenesis factor)
- LETM1 (leucine zipper and EF-hand containing transmembrane protein 1)
- LIAS (lipoic acid synthetase)
- LOC112939935
- LOC126806807
- LONP1 (lon peptidase 1, mitochondrial)
- MAGEL2 (MAGE family member L2)
- MEFV (MEFV innate immunity regulator, pyrin)
- MMUT (methylmalonyl-CoA mutase)
- MPC1 (mitochondrial pyruvate carrier 1)
- MRPS16 (mitochondrial ribosomal protein S16)
- MRPS23 (mitochondrial ribosomal protein S23)
- MT-ND6 (mitochondrially encoded NADH dehydrogenase 6)
- MT-TL1 (mitochondrially encoded tRNA leucine 1 (UUA/G))
- MT-TS1 (mitochondrially encoded tRNA serine 1 (UCN))
- MTOR (mechanistic target of rapamycin kinase)
- MYBPC3 (myosin binding protein C3)
- MYH9 (myosin heavy chain 9)
- NDUFB3 (NADH:ubiquinone oxidoreductase subunit B3)
- NDUFV1 (NADH:ubiquinone oxidoreductase core subunit V1)
- NGLY1 (N-glycanase 1)
- OCRL (OCRL inositol polyphosphate-5-phosphatase)
- OPA1 (OPA1 mitochondrial dynamin like GTPase)
- OPLAH (5-oxoprolinase, ATP-hydrolysing)
- OXCT1 (3-oxoacid CoA-transferase 1)
- PAH (phenylalanine hydroxylase)
- PALB2 (partner and localizer of BRCA2)
- PAX4 (paired box 4)
- PC (pyruvate carboxylase)
- PDHA1 (pyruvate dehydrogenase E1 subunit alpha 1)
- PDHB (pyruvate dehydrogenase E1 subunit beta)
- PDHX (pyruvate dehydrogenase complex component X)
- PDP1 (pyruvate dehydrogenase phosphatase catalytic subunit 1)
- PDX1 (pancreatic and duodenal homeobox 1)
- PLAT (plasminogen activator, tissue type)
- PNPLA8 (patatin like domain 8, phospholipase A2)
- PNPT1 (polyribonucleotide nucleotidyltransferase 1)
- POLG (DNA polymerase gamma, catalytic subunit)
- PPP1R12B (protein phosphatase 1 regulatory subunit 12B)
- PTPN11 (protein tyrosine phosphatase non-receptor type 11)
- PTS (6-pyruvoyltetrahydropterin synthase)
- PUS7 (pseudouridine synthase 7)
- PYGL (glycogen phosphorylase L)
- REN (renin)
- RHCG (Rh family C glycoprotein)
- RMND1 (required for meiotic nuclear division 1 homolog)
- RRM2B (ribonucleotide reductase regulatory TP53 inducible subunit M2B)
- RTN4IP1 (reticulon 4 interacting protein 1)
- RUNX2 (RUNX family transcription factor 2)
- SBDS (SBDS ribosome maturation factor)
- SCN4A (sodium voltage-gated channel alpha subunit 4)
- SERPINA7 (serpin family A member 7)
- SLC16A1 (solute carrier family 16 member 1)
- SLC1A4 (solute carrier family 1 member 4)
- SLC25A19 (solute carrier family 25 member 19)
- SLC25A42 (solute carrier family 25 member 42)
- SLC26A3 (solute carrier family 26 member 3)
- SLC38A3 (solute carrier family 38 member 3)
- SLC44A4 (solute carrier family 44 member 4)
- SLC4A2 (solute carrier family 4 member 2)
- SLC4A4 (solute carrier family 4 member 4)
- SLC7A7 (solute carrier family 7 member 7)
- SON (SON DNA and RNA binding protein)
- SUCLG1 (succinate-CoA ligase GDP/ADP-forming subunit alpha)
- SUCLG2 (succinate-CoA ligase GDP-forming subunit beta)
- SURF1 (SURF1 cytochrome c oxidase assembly factor)
- TAFAZZIN (tafazzin, phospholipid-lysophospholipid transacylase)
- TANGO2 (transport and golgi organization 2 homolog)
- TARS2 (threonyl-tRNA synthetase 2, mitochondrial)
- TMEM70 (transmembrane protein 70)
- TRA2B (transformer 2 beta homolog)
- TRMT10C (tRNA methyltransferase 10C, mitochondrial RNase P subunit)
- TRMU (tRNA mitochondrial 2-thiouridylase)
- TRRAP (transformation/transcription domain associated protein)
- TSFM (Ts translation elongation factor, mitochondrial)
- TUFM (Tu translation elongation factor, mitochondrial)
- UMOD (uromodulin)
- VARS2 (valyl-tRNA synthetase 2, mitochondrial)
- WDR72 (WD repeat domain 72)
- WNT7A (Wnt family member 7A)

Disease: Acidoses
A pathologic condition of acid accumulation or depletion of base in the body. The two main types are RESPIRATORY ACIDOSIS and metabolic acidosis, due to metabolic acid build up.
Identifier: DOID:9002802
Synonyms: acidosis
Parent terms: is a Acid-Base Imbalance
Child terms with annotated genes: metabolic acidosis (117); nuclear type mitochondrial complex I deficiency 20 (3); renal tubular acidosis (20); Succinyl-CoA:3-oxoacid CoA transferase deficiency (1); Respiratory Acidosis (1); Ketosis (20)
